Gene list: Shock
Species: Homo sapiens
Database: Enrichr library DisGeNET
Set type: genes associated with a disease
Resource: https://www.disgenet.org

Genes (21):
AVP CCL2 EWSR1 FCGR2A FOXL2 FUS HSF1 IL1B IL1RN IL6 ITGAM KLF6 MMP2 NCOA6 NOS2 TAF15 TAP1 TLR2 TLR4 TNF VCAM1
